CENPC1
Homo sapiens, Enrichr library BioPlex 2017

Set type: proteins that physically interact with the named protein or belong to its complex
Resource: http://bioplex.hms.harvard.edu/

Genes (16):
ACTA2, CENPU, DGCR8, DSN1, FGL1, MACROH2A2, MIS12, NDC80, NIFK, NPM1, NUF2, PMF1, RBM34, RBM4, RPL18, RRP8
